rhombomere 4 development
Danio rerio, FishEnrichr library Phenotype GeneRIF Predicted zscore

Set type: genes predicted for the term from their co-expression with genes already linked to it

Genes (93):
ajuba akt2 alcamb amotl2a arf1 bms1 boc cdh2 cdkn1ca cdon cemip2 cers2b col18a1a col4a6 cyp26a1 cyp2aa9 dag1 dld e2f7 efemp2a epha4a ephb4a ephb4b ewsr1a fbl
fbn3 fgf3 fgfr1a flncb fras1 frem1b frem3 fzd7a fzd7b gatm gli1 gli2b gpc4 greb1 gspt1l hcfc1a heatr1 her8a hmcn2 hoxb1a hoxc9a hoxd4a id1 igf2bp1 lama1
lamb1a lfng lig3 meis3 meox1 mmp15b myf5 neurog1 nog1 notch3 nrarpa nucleolin paics panx1a pard6gb pax3b pes1 plod1a prim1 prps1a prtgb ptch2 rad21a rbmx sae1
sec31a serpinh1b smarca4a smarcc1a smo sox9a sulf1 tcf3a tfap2c unc45b vangl2 wls wnt3a wnt5b yap1 ybx1 zbtb16a znf503
